# PMC8819293-CAS-113-684-s008.docx-0-MYC 1 MYC

Organism: Homo sapiens
Source: Enrichr library Rummagene transcription factors
Set type: gene sets mined from supplementary tables of open-access papers
Resource: https://rummagene.com/

Genes (27):
BYSL CDK4 DUSP2 EXOSC5 FASTKD4 GNL3 GRWD1 IMP4 IPO4 MAP3K6 MCM4 MPHOSPH10 MYBBP1A NOLC1 PES1 PPAN PPAN-P2RY11 PPRC1 PUS1 RABEPK RCL1 SLC29A2 SRM TCOF1 TFB2M
WDR43 WDR74

Study: PMC8819293
